Organism: Mus musculus
Source: miEAA, miRTarBase mature

microRNAs (1):
- mmu-miR-3062-5p

microRNA set: Ero1l
